UGT1A9
Homo sapiens, Harmonizome dataset Pathway Commons Protein-Protein Interactions

UDP glucuronosyltransferase 1 family, polypeptide A9. This gene encodes a UDP-glucuronosyltransferase, an enzyme of the glucuronidation pathway that transforms small lipophilic molecules, such as steroids, bilirubin, hormones, and drugs, into water-soluble, excretable metabolites. This gene is part of a complex locus that encodes several UDP-glucuronosyltransferases. The locus includes thirteen unique alternate first exons followed by four common exons. Four of the alternate first exons are considered pseudogenes. Each of the remaining nine 5' exons may be spliced to the four common exons, resulting in nine proteins with different N-termini and identical C-termini. Each first exon encodes the substrate binding site, and is regulated by its own promoter. The enzyme encoded by this gene is active on phenols. [provided by RefSeq, Jul 2008] (NCBI Entrez Gene Database, 54600)

Link: http://www.ncbi.nlm.nih.gov/gene/54600
Set type: interacting protein
Association: protein-protein associations from low-throughput or high-throughput protein-protein interaction data
Measurement: association by data aggregation

Genes (7):
- UGT1A1 (UDP glucuronosyltransferase family 1 member A1)
- UGT1A10 (UDP glucuronosyltransferase family 1 member A10)
- UGT1A3 (UDP glucuronosyltransferase family 1 member A3)
- UGT1A4 (UDP glucuronosyltransferase family 1 member A4)
- UGT1A6 (UDP glucuronosyltransferase family 1 member A6)
- UGT1A7 (UDP glucuronosyltransferase family 1 member A7)
- UGT1A8 (UDP glucuronosyltransferase family 1 member A8)
